# EARP complex

Organism: Xenopus tropicalis
Source: Gene Ontology annotations
Aspect: cellular component
Evidence codes: IBA biological aspect of ancestor; IEA electronic annotation; ISS sequence or structural similarity

A quatrefoil tethering complex required for endocytic recycling.

Genes annotated directly (2):
- vps50 (VPS50 EARP/GARPII complex subunit): part of, IEA; IBA
- vps51 (VPS51 GARP complex subunit): part of, ISS

Identifier: GO:1990745
Parent terms: is a protein-containing complex; part of recycling endosome
